Gene list: DMS273
Species: Homo sapiens
Database: Harmonizome dataset CCLE Cell Line Gene Expression Profiles
Description: disease: carcinoma, small cell (Cell Line Ontology, CLO_0002797)
Set type: cell line
Association: gene-cell line associations by differential expression of gene across cell lines
Measurement: gene expression by microarray

High expression (363):
LOC100507670, UTP11, VPS72, SETDB1, LYSMD1, PSMB4, C1orf56, PSMD4, POU3F1, FEZF2, PI4KB, FCSK, CERS2, ZNF687, RND2, PRRG3, CTPS1, SCMH1, MRPS27, RIMS3, NALF2, PRUNE1, CDC42SE1, TARS2, ARNT,
PABPC4, ZNF282, RFX5, ENSA, GOLPH3L, NFYC, AKIRIN1, RUVBL1, NDUFB11, PLAAT1, SH3GL2, ANKRD13B, NDUFS5, GEMIN5, MINDY1, RRAGC, ECRG4, PPIEL, SNHG9, HPRT1, CNBP, KCNJ3, EXO5, ENOX1, PPIE,
EIF2B3, GNAL, ZFP69B, IGSF11, RLF, MACF1, P2RY14, PSMB5, ZMPSTE24, POLR2H, MGC2889, PPP1R17, LINC02078, ATOH7, ADAM11, HSD17B10, CDCA7L, ZFP69, RASL10A, CNNM1, AANAT, ADAMTS8, FAM229B, CNTN2, ZNF684,
MMACHC, ZDHHC22, DIMT1, ADGRG4, UMPS, CAP1, ADCYAP1R1, KCNQ4, SLC68A1, MYC, LRRC58, EMX1, CFAP61, ZNF556, TRAP1, PSMG4, ANOS1, SPATA42, RBFOX3, NEUROD6, BZW2, LINC00471, SLN, TIMM44, CAMKV,
PUS7, DPH5, OPRK1, CARTPT, PUDP, GLRX5, PRDM6, USP13, VMA21, FEM1A, DAND5, IMMT, PHAF1, MYCL, SYNGR4, GABRA5, CA10, TXLNG, SMAP2, SLIRP, EMILIN3, POGZ, EDA, RBFA, FGD1,
CDKAL1, RIOX2, FANCE, TRIT1, RIOX1, NEUROD1, RPRML, EIF3B, COQ3, LOC100289098, BLMH, KDM5C, COPRS, LOC643923, RASL10B, TGM6, ELAPOR2, CRYBG3, AKR7A2, PPT1, WASF3, NHLH1, LOC100506388, NUDT1, NEXMIF,
PCCB, RCOR2, CBLN1, NGB, THRSP, PRDM13, OTUD7A, COQ7, LAS1L, SERBP1, URB2, CA4, DYDC1, CIPC, SF3B3, SLC24A4, ESYT3, HDDC2, LYRM4, TMEM201, EEF2, CES5A, C14orf93, CACNA2D2, SNRNP40,
LRFN1, SNORA74A, MLIP, LPL, SIX6, CSMD3, REC8, MFSD2A, POLR1G, RGS16, SLIRP-OT1, TRIM9, APEX1, PLPPR1, TBC1D24, LRRC47, PEF1, RALGAPA2, APOBEC2, NEUROD2, MAP7D2, NENF, MRAP2, DANCR, PAQR9,
COX7A2L, ZIC3, CMSS1, SEC14L5, TMEM97, POP7, CALN1, NECTIN3-AS1, RPL13AP17, HBE1, GPR88, LSM2, MAN1C1, PDP2, RPL35A, MRPL3, SALL2, XPO5, FOXL2, NEFM, GALNT17, SLC25A22, FGGY, SESN1, LOC100289092,
TUFM, PTCHD1, LHFPL3, GTPBP6, COX7B, SIVA1, SLC17A7, SHISA6, RIMS4, NOP16, DPY19L2P3, NWD2, BMP8A, NDUFB10, ARHGAP44, RALA, EARS2, ROR2, NHP2, PODXL2, RHBDL3, PSMG1, WDR3, CITED4, DNAAF5,
PEG3, EEFSEC, TXNL4A, MTSS2, TMOD4, ANKRD7, RPA4, NDUFS7, CCT7, ZSWIM1, KANSL1-AS1, PCYT1B, ABCA5, SARM1, KPTN, FBL, KARS1, FAM43B, ZNF771, TMEM177, IP6K3, SRPK3, CHODL, ZNF423, SYNPR,
HPCA, SCML2, IMPDH1, MEP1B, LINC00311, SYN2, APRT, ILKAP, EIF1AX, RPPH1, GABBR2, PEG3-AS1, RSPO2, LOC100507468, BHLHE22, SHF, LINC00339, MLLT11, ARPC1A, RNPS1, RIPPLY2, TMEM74, DUSP2, CHRNA1, C1orf87,
PREX2, RASL11B, EPOP, NOB1, TAFA4, ATP2B3, MYOG, CDH7, SLC6A15, COL4A4, RAPGEF5, SRM, UBE2I, HBM, CAD, UCK2, FARSB, CCDC136, SMAD5-AS1, TTC5, ANKRD33B, RNF8, YRDC, CPSF4, BEND3,
OLIG1, RBM28, ATP5MF, RMND5A, VPS37D, HEPACAM2, SH3PXD2B, DNAJA3, UTP4, HSPA12A, CHCHD6, UBE2M, IL11RA, ASB9, MFF, DPP10, ATIC, RPL27A, DNAJA2, CLDN5, ATPAF1, ARF2P, DCDC1, PPAT, MARS2,
ARF5, FLYWCH2, MTURN, TIMM13, AKNAD1, FAM162B, FAM184A, MCC, TUBA4A, CASQ1, TTC7B, TSPAN7, BCS1L

Low expression (151):
RAB6A, IL37, SPMIP10, ANKRD13D, LOC90834, ZSCAN1, LOC400958, RNF19A, EML3, DNAJC10, CDK2AP2, PGLYRP1, GSTO1, CD300LD-AS1, TFAP2E, TMBIM6, NPY4R, BCL2L1, TIPE1, VCPIP1, CDKN2D, ZFPL1, PPP1R16A, ZNF641, EXD3,
SEMA7A, PLK3, LINC02880, SLC52A2, ADAMTS13, CYB5R3, MIDN, CERS5, YPEL4, AZIN1, TUT7, KCTD11, ZNF560, COPB1, GOLM2, PPFIA1, MON2, BLTP1, PRMT9, LASP1, MDN1, NT5C2, UTRN, SARNP, UNC50,
KIR3DL2, HARBI1, SEPSECS, LOC100133039, KIF18A, MUC12, TRPV4, DDAH2, HDAC7, HSP90B1, HM13, MYH16, TAS2R8, IGHV1-46, CAPN1, CFAP251, FBRS, CPEB4, PSORS1C2, ZMAT4, C8B, SIGIRR, ALPG, BTD, ACTL9,
STX5, LOC145694, SCYL2, DCD, GOLGA1, FXYD4, AGBL2, KCNT1, WASHC4, H3C1, FNDC11, SELENOF, HERC4, DPP8, PCDHB13, TUG1, LMBR1L, TM7SF3, TANK, FKBP2, AKAP10, ARHGAP1, TM9SF1, SLC12A4, CATSPER1,
ARFRP1, CRX, CLIP1, HLA-DQB2, CHST9, VEZT, ZNF280D, NPPB, ASTN1, GANAB, RPAP3, AHNAK, PGGHG, NHLRC3, EHBP1L1, SPG11, USP35, WASHC3, KLF6, POLD4, STAT6, SPACA7, CNN2, PLEC, LOC100507217,
GORAB, RELA, CENPE, ELF1, PPP1CA, SLC8B1, FAM91A1, PTPA, TRIP11, AZU1, LPXN, NFE2L1, ZNF214, TSC1, RAB1B, LOC100288637, AHSA2P, IQGAP1, AFF4, CTBS, NLRC4, EPM2AIP1, ARL1, MYORG, SLC39A1,
LOC400794
